Organism: Gallus gallus
Source: Gene Ontology annotations
Aspect: biological process
Evidence codes: IEA electronic annotation

Genes annotated directly: involved in, IEA (5):
A0A8V0YHD2, GDNF, MCL1, TERT, UNC5B

GO term: negative regulation of extrinsic apoptotic signaling pathway in absence of ligand
Any process that stops, prevents or reduces the frequency, rate or extent of extrinsic apoptotic signaling pathway in absence of ligand.
Identifier: GO:2001240
Synonyms: negative regulation of extrinsic apoptotic signalling pathway in absence of ligand
Parent terms: is a negative regulation of signal transduction in absence of ligand; is a negative regulation of extrinsic apoptotic signaling pathway; is a regulation of extrinsic apoptotic signaling pathway in absence of ligand
Regulates: negatively regulates extrinsic apoptotic signaling pathway in absence of ligand
